Gene list: Syringomyelia
Species: Homo sapiens
Database: Harmonizome dataset DisGeNET Gene-Disease Associations
Link: https://www.disgenet.org/browser/0/1/0/C0039144
Set type: disease
Association: gene-disease associations curated from genetic association studies
Measurement: genetic association by data aggregation from genome-wide association and other genetic association studies

Genes (34):
CSF2, AQP4, COL1A1, KDM1A, DDR2, CTNNB1, EYS, VDR, SETD2, SOX6, FGFR2, DKK1, ESR2, CCNQ, ZWINT, NOTCH3, FLNA, ACY1, NFIA, LEMD3, RUNX2, LAMC2, PCDH17, CD38, HMGA2,
ABCA1, NOTCH2, GPER1, CD6, CREBBP, SH2B1, ERLEC1, ADCY10, ESR1
